Gene set: breast adenoma
Species: Homo sapiens
Database: Harmonizome dataset DISEASES Text-mining Gene-Disease Association Evidence Scores
Set type: disease
Association: gene-disease associations from automated text-mining of biomedical literature
Measurement: association by text-mining

Genes (14):
- PAK4 (p21 (RAC1) activated kinase 4)
- PRKDC (protein kinase, DNA-activated, catalytic subunit)
- KRT14 (keratin 14)
- KRT8 (keratin 8)
- H2AX (H2A.X variant histone)
- SERPINF2 (serpin family F member 2)
- KRT5 (keratin 5)
- KRT7 (keratin 7)
- SRSF1 (serine and arginine rich splicing factor 1)
- CD68 (CD68 molecule)
- CD44 (CD44 molecule (IN blood group))
- PLG (plasminogen)
- PGR (progesterone receptor)
- PLAT (plasminogen activator, tissue type)
